# GO0016485 protein processing

Organism: Mus musculus
Source: miEAA, miRWalk GO mature

microRNAs (18):
- mmu-miR-190a-5p
- mmu-miR-30e-5p
- mmu-miR-17-5p
- mmu-miR-425-5p
- mmu-miR-449a-5p
- mmu-miR-709
- mmu-miR-9-5p
- mmu-miR-362-5p
- mmu-let-7c-5p
- mmu-miR-24-3p
- mmu-miR-19b-3p
- mmu-miR-181b-5p
- mmu-miR-15a-5p
- mmu-miR-451a
- mmu-miR-181a-5p
- mmu-miR-758-3p
- mmu-miR-149-5p
- mmu-miR-503-5p
